Relations of Homo sapiens PEX7 in curated interaction databases, through Pathway Commons

PEX7 interacts with ABHD15 (BioGRID) [PMID 33961781]; ACAA1 (IntAct/BioGRID) [PMID 26186194, 28514442, 33961781]; ACAT1 (BioGRID) [PMID 22057399]; ATL1 (IntAct) [PMID 32814053]; C6orf226 (IntAct/BioGRID) [PMID 26186194, 28514442, 33961781]; CCT2 (IntAct/BioGRID) [PMID 26186194, 28514442, 33961781]; CCT3 (IntAct/BioGRID) [PMID 26186194, 28514442, 33961781]; CCT4 (IntAct/BioGRID) [PMID 26186194, 28514442, 33961781]; CCT5 (IntAct/BioGRID) [PMID 26186194, 28514442, 33961781]; CCT6A (IntAct/BioGRID) [PMID 26186194, 28514442, 33961781]; CCT6B (IntAct/BioGRID) [PMID 26186194, 28514442, 33961781]; CCT7 (IntAct/BioGRID) [PMID 26186194, 28514442, 33961781]; CCT8 (IntAct/BioGRID) [PMID 28514442, 33961781]; CFAP298 (IntAct/BioGRID) [PMID 26186194, 28514442, 33961781]; FADS3 (BioGRID) [PMID 33961781]; IFNA7 (BioGRID) [PMID 33961781]; INKA1 (IntAct) [PMID 32814053]; KDM1A (IntAct/BioGRID) [PMID 23455924]; KLHDC8A (IntAct/BioGRID) [PMID 28514442, 33961781]; NUDC (IntAct) [PMID 25036637]; PDCL (IntAct/BioGRID) [PMID 26186194, 28514442, 33961781]; PDCL3 (IntAct/BioGRID) [PMID 26186194, 28514442, 33961781]; PEX13 (IntAct/BioGRID) [PMID 11865044, 26186194, 28514442, 33961781]; PEX14 (BioGRID/HPRD) [PMID 10212238]; PEX5 (BioGRID/HPRD) [PMID 11546814, 11865044, 22002062, 30375424, 30378028].
PEX7 interacts with PEX5L (BioGRID) [PMID 25538232]; PFDN2 (BioGRID) [PMID 33961781]; PFDN5 (BioGRID) [PMID 33961781]; PFDN6 (BioGRID) [PMID 33961781]; PHYH (BioGRID/HPRD) [PMID 9326939, 33961781]; PIAS1 (IntAct) [PMID 32814053]; PRMT6 (IntAct/BioGRID) [PMID 23455924]; PSG8 (IntAct/BioGRID) [PMID 28514442, 33961781]; RETSAT (BioGRID) [PMID 33961781]; RPUSD4 (BioGRID) [PMID 33961781]; SPAG8 (IntAct) [PMID 32814053]; STUB1 (IntAct) [PMID 32814053]; TCP1 (IntAct/BioGRID) [PMID 26186194, 28514442, 33961781]; TFPT (BioGRID) [PMID 33961781]; TLE3 (BioGRID) [PMID 26186194]; TXNDC9 (BioGRID) [PMID 26186194, 33961781]; VBP1 (IntAct/BioGRID) [PMID 26186194, 28514442, 33961781].